Cell type: Regulatory T(Treg) cell, Lung, Undefined
Species: Mus musculus
Database: CellMarker 2.0
Cell Ontology: CL:0000815
Papers: RNA m6A methylation orchestrates cancer growth and metastasis via macrophage reprogramming. Nature communications 2021 (PMID 33654093)
Tissue: Lung
Condition: Undefined

Marker genes (3):
- Cd4 (CD4 antigen): experiment (PMID 33654093)
- Foxp3 (forkhead box P3): experiment (PMID 33654093)
- Il2ra (interleukin 2 receptor, alpha chain): reported as CD25; experiment (PMID 33654093)
